# nonconvulsive seizures

Organism: Mus musculus (genes given as human orthologs)
Source: Harmonizome dataset MPO Gene-Phenotype Associations
Set type: phenotype
Association: gene-phenotype associations from phenotyping studies of knockout mice
Measurement: association by various assays depending on phenotype

seizures without uncontrolled motor activity, but with impairment of consciousness (Mammalian Phenotype Ontology, MP_0000948)

Genes (35):
C1QA, ARX, AP3M2, GABRD, LHX6, SLC10A4, GABBR1, ATP1A3, CACNA2D2, HCN2, SLC9A1, UBE3A, NHLRC1, KCNMB4, GNAO1, AP3D1, SCN8A, GRIA4, OTX1, GABRG2, KCNH3, SOX2, ELAVL3, CELF4, LGI1,
ADRA2A, HDAC4, SLC17A8, SCN1A, CACNG2, CACNA1G, TEF, CACNA1A, GABRA1, ALDH5A1

Link: http://www.informatics.jax.org/searches/Phat.cgi?id=MP:0000948
